B.alapaav
Caenorhabditis elegans, Alliance of Genome Resources curated wild-type expression

post-embryonic cell of pedigree B.alapaav

Identifier: WBbt:0007050
Parent terms: is a apoptotic cell; is a proctodeal cell

Genes expressed here (4):
- evl-20 (ADP-ribosylation factor-like protein 2): (Nematoda Life Stage, in situ reporter) PMID:27185172
- egl-1 (Programmed cell death activator egl-1): (Nematoda Life Stage, in situ reporter) PMID:27185172; (Nematoda Life Stage, RNA in situ) PMID:27185172
- ced-3 (Cell death protein 3 subunit p17): (Nematoda Life Stage, RNA in situ) PMID:27185172
- lin-29 (C2H2-type domain-containing protein;Zinc finger transcription factor lin-29): (Nematoda Life Stage, immunohistochemistry) PMID:9986728
